Organism: Homo sapiens
Source: CellMarker 2.0
Tissue: Epithelium
Condition: normal

Marker genes (3):
- CENPM (centromere protein M): experiment (PMID 33406409)
- UBE2T (ubiquitin conjugating enzyme E2 T): experiment (PMID 33406409)
- TK1 (thymidine kinase 1): experiment (PMID 33406409)

Cell type: Proximal cell, Epithelium
Papers: Spatiotemporal analysis of human intestinal development at single-cell resolution. Cell 2021 (PMID 33406409)
